Gene list: MP:0005410 abnormal fertilization
Species: Mus musculus
Database: Enrichr library MGI Mammalian Phenotype 2017
Set type: genes associated with a phenotype

Genes (13):
Serpina5, Atp8b3, Adcy10, Adam2, Pla2g3, Prm2, B4galt1, Gba2, Prm1, Cd46, Ube2j1, Dkkl1, ADAM24P
